# axonemal basal plate

Organism: Drosophila melanogaster
Source: Gene Ontology annotations
Aspect: cellular component
Evidence codes: IBA biological aspect of ancestor

Part of the axoneme consisting of a highly electron-dense region at the distal end of the ciliary transition zone within the axonemal lumen at which the axonemal central pair of microtubules is connected to the rest of the axonemal structure.

Genes annotated directly (1):
- frtz (fritz): is active in, IBA

Identifier: GO:0097541
Synonyms: axoneme basal plate
Parent terms: is a cellular anatomical structure; part of axoneme
